# odontoblast differentiation

Organism: Homo sapiens
Source: Gene Ontology annotations
Aspect: biological process
Evidence codes: IBA biological aspect of ancestor; IDA direct assay; IEA electronic annotation; ISS sequence or structural similarity

The process in which a relatively unspecialized cell of neural crest origin acquires the specialized features of an odontoblast, a cell on the outer surface of the dental pulp whose biological function is the creation of dentin.

Genes annotated directly (6):
- DLX3 (distal-less homeobox 3): involved in, IEA
- SMAD2 (SMAD family member 2): involved in, ISS; IEA
- TGFB1 (transforming growth factor beta 1): involved in, ISS; IEA
- MAP1B (microtubule associated protein 1B): acts upstream of or within, IDA PMID:19567321
- TUBB (tubulin beta class I): acts upstream of or within, IDA PMID:19567321
- DSPP (dentin sialophosphoprotein): involved in, IBA

Identifier: GO:0071895
Parent terms: is a neuroepithelial cell differentiation
